PC(18:4(6Z,9Z,12Z,15Z)/20:2(11Z,14Z))
Homo sapiens, Harmonizome dataset HMDB Metabolites of Enzymes

Link: http://www.hmdb.ca/metabolites/HMDB08243
Set type: metabolite
Association: protein-metabolite associations by manual literature curation
Measurement: association by literature curation

Genes (77):
- ABCB4 (ATP binding cassette subfamily B member 4)
- APOA5 (apolipoprotein A5)
- ARFGAP1 (ARF GTPase activating protein 1)
- ATP10A (ATPase phospholipid transporting 10A (putative))
- ATP10B (ATPase phospholipid transporting 10B (putative))
- ATP10D (ATPase phospholipid transporting 10D (putative))
- ATP11A (ATPase phospholipid transporting 11A)
- ATP11B (ATPase phospholipid transporting 11B (putative))
- ATP11C (ATPase phospholipid transporting 11C (ATP11C blood group))
- ATP8A1 (ATPase phospholipid transporting 8A1)
- ATP8A2 (ATPase phospholipid transporting 8A2)
- ATP8B1 (ATPase phospholipid transporting 8B1)
- ATP8B2 (ATPase phospholipid transporting 8B2)
- ATP8B3 (ATPase phospholipid transporting 8B3)
- ATP8B4 (ATPase phospholipid transporting 8B4 (putative))
- ATP9A (ATPase phospholipid transporting 9A)
- BDH1 (3-hydroxybutyrate dehydrogenase 1)
- CEPT1 (choline/ethanolamine phosphotransferase 1)
- CHKA (choline kinase alpha)
- CHPT1 (choline phosphotransferase 1)
- CLC (Charcot-Leyden crystal galectin)
- LCAT (lecithin-cholesterol acyltransferase)
- LPCAT1 (lysophosphatidylcholine acyltransferase 1)
- LPCAT2 (lysophosphatidylcholine acyltransferase 2)
- LPCAT3 (lysophosphatidylcholine acyltransferase 3)
- LRAT (lecithin retinol acyltransferase)
- LYPLA1 (lysophospholipase 1)
- LYPLA2 (lysophospholipase 2)
- MOGAT2 (monoacylglycerol O-acyltransferase 2)
- PCTP (phosphatidylcholine transfer protein)
- PCYT1A (phosphate cytidylyltransferase 1A, choline)
- PCYT1B (phosphate cytidylyltransferase 1B, choline)
- PEBP1 (phosphatidylethanolamine binding protein 1)
- PEBP4 (phosphatidylethanolamine binding protein 4)
- PEMT (phosphatidylethanolamine N-methyltransferase)
- PITPNA (phosphatidylinositol transfer protein alpha)
- PITPNB (phosphatidylinositol transfer protein beta)
- PITPNM1 (phosphatidylinositol transfer protein membrane associated 1)
- PITPNM2 (phosphatidylinositol transfer protein membrane associated 2)
- PITPNM3 (PITPNM family member 3)
- PLA2G10 (phospholipase A2 group X)
- PLA2G12A (phospholipase A2 group XIIA)
- PLA2G12B (phospholipase A2 group XIIB)
- PLA2G15 (phospholipase A2 group XV)
- PLA2G1B (phospholipase A2 group IB)
- PLA2G2A (phospholipase A2 group IIA)
- PLA2G2C (phospholipase A2 group IIC)
- PLA2G2D (phospholipase A2 group IID)
- PLA2G2E (phospholipase A2 group IIE)
- PLA2G2F (phospholipase A2 group IIF)
- PLA2G3 (phospholipase A2 group III)
- PLA2G4A (phospholipase A2 group IVA)
- PLA2G4B (phospholipase A2 group IVB)
- PLA2G4C (phospholipase A2 group IVC)
- PLA2G4D (phospholipase A2 group IVD)
- PLA2G4E (phospholipase A2 group IVE)
- PLA2G4F (phospholipase A2 group IVF)
- PLA2G5 (phospholipase A2 group V)
- PLA2G6 (phospholipase A2 group VI)
- PLB1 (phospholipase B1)
- PLCD3 (phospholipase C delta 3)
- PLD1 (phospholipase D1)
- PLD2 (phospholipase D2)
- PLD3 (phospholipase D family member 3)
- PLD4 (phospholipase D family member 4)
- PLD6 (phospholipase D family member 6)
- PLSCR1 (phospholipid scramblase 1)
- PLSCR2 (phospholipid scramblase 2)
- PLSCR3 (phospholipid scramblase 3)
- PLSCR4 (phospholipid scramblase 4)
- PLSCR5 (phospholipid scramblase family member 5)
- PLTP (phospholipid transfer protein)
- PNPLA6 (patatin like domain 6, lysophospholipase)
- PTDSS1 (phosphatidylserine synthase 1)
- SCGB1A1 (secretoglobin family 1A member 1)
- SGMS1 (sphingomyelin synthase 1)
- SGMS2 (sphingomyelin synthase 2)
